Organism: Homo sapiens
Source: Enrichr library Rare Diseases GeneRIF ARCHS4 Predictions
Set type: genes associated with a disease
Resource: https://www.ncbi.nlm.nih.gov/gene/about-generif

Genes (200):
PPFIA3 CAMK2A PRRT2 SLC25A23 HPCA IDS NRGN MTURN SCN2B CLIP3 FAIM2 OLFM1 GALNT17 GDI1 RAPGEF4 SNPH APBB1 PPFIA4 SYN1 SLC12A5 SV2A TMEM59L DLGAP1 APLP1 PSD
ATP2B3 GRIN2C MAPRE3 SLC6A1 LYNX1 KCNJ9 FBXL16 BSN STMN3 PAQR6 MCF2L LGI3 ATP6V0A1 ATP1B2 CPLX1 PNMA2 VAMP2 KCNA1 KCNH3 RP5-1187M17.10 ATP1A3 SCAMP5 HAPLN4 ADGRL1 CBLN3
RUNDC3A THRA SLC1A2 ADGRB2 SLC17A7 RBFOX3 PACSIN1 DNM1 SEPTIN4 NGEF KCNC3 TMOD2 NPTX1 NCDN CA11 ZNF365 SEPTIN5 SPTBN4 CALM3 NCS1 NRXN2 PIANP PDZD4 DLG4 CHRM1
KCNT1 SNAP25 NAPB SULT4A1 B3GAT1 FAM131B TEF UNC13A RIMS3 SV2B SCN2A SLC8A2 MAPK8IP1 SCD5 TMEM151B SRCIN1 CALM1 JPH4 ATP2B2 KCNA2 CADM2 GABRD AGAP2 FRRS1L HPCAL4
CDH22 GRIN1 KCNS1 TSPAN7 HCN2 RAP1GAP PPP2R2C ADAM22 ADCY1 RBFOX1 CABP1 DIRAS2 MAP1A VSNL1 SYT1 GABBR1 SYN2 ADAM11 GNAO1 SYNGR1 MAPK8IP2 ARNT2 NDRG4 CASKIN1 CAMKK2
PRKCE BRSK2 FAM163B CHD5 GPRC5B SYP JPH3 KCNC1 TUBB4A CCK GABBR2 DIRAS1 BRSK1 SNCB KCNJ4 AK5 KIF5A CEND1 KNDC1 CDK5R2 ASPNAT NYAP1 YWHAH LMTK3 PKD1
CAMK2B ABCA2 RAB6B GABRA1 PHF24 STX1B NDRG2 DOCK3 SEPTIN3 KIF3C PREPL SLC22A17 RPH3A RAB3A GAS7 PEX5L MAST1 PRKAR1B CLSTN3 KIF1A EPB41L1 SYT11 ENO2 PHYHIP RASGRF1
CAMK2N1 ATP9A UNC5A DNAJC6 ACSL6 KIAA0513 SYT7 IQSEC3 TPPP SLC6A7 STXBP1 APBA1 SLC6A17 LONRF2 MAPT PLEKHB1 PNMA8B NPTXR CHN1 SNAP91 TMEM130 CPNE6 CADM3 KCNC2 CPLX2

Gene set: Genetic reflex epilepsy
